Organism: Rattus norvegicus
Source: miEAA, GO Annotations indirect mature

microRNAs (2):
- rno-miR-195-5p
- rno-miR-203a-3p

microRNA set: positive regulation of membrane protein ectodomain proteolysis (GO:0051044)
